DNA-templated DNA replication
Gallus gallus, Gene Ontology annotations

A DNA replication process that uses parental DNA as a template for the DNA-dependent DNA polymerases that synthesize the new strands.

Identifier: GO:0006261
Synonyms: DNA-dependent DNA replication
Parent terms: is a DNA replication
Child terms with annotated genes: mitochondrial DNA replication (9); DNA replication, synthesis of primer (6); DNA replication initiation (22); DNA strand elongation involved in DNA replication (12); pre-replicative complex assembly (1); cell cycle DNA replication (19); DNA-templated DNA replication maintenance of fidelity (42)
Aspect: biological process
Evidence codes: IBA biological aspect of ancestor; IDA direct assay; IEA electronic annotation; ISS sequence or structural similarity

Genes annotated directly (7):
- CHRAC1 (chromatin accessibility complex 1): involved in, IBA
- MCMBP (minichromosome maintenance complex binding protein): involved in, IBA; IEA; ISS (happens during mitotic S phase)
- POLE2 (DNA polymerase epsilon 2, accessory subunit): involved in, IEA; IBA
- POLG (DNA polymerase gamma, catalytic subunit): involved in, IDA PMID:3930505; IEA
- RFC2 (replication factor C subunit 2): involved in, IBA
- WDHD1 (WD repeat and HMG-box DNA binding protein 1): involved in, IEA; IBA
- WRNIP1 (Werner helicase interacting protein 1): involved in, IBA

Genes annotated directly: involved in, IBA; IEA (6):
HELB, POLD4, POLE4, RFC3, RFC4, RFC5

Genes annotated directly: involved in, IEA (8):
- RFC1 (replication factor C subunit 1)
- TWNK (twinkle mtDNA helicase)
- POLE (DNA polymerase epsilon, catalytic subunit)
- POLD1 (DNA polymerase delta 1, catalytic subunit)
- POLG2 (DNA polymerase gamma 2, accessory subunit)
- ORC6 (origin recognition complex subunit 6)
- POLN (DNA polymerase nu)
- POLQ (DNA polymerase theta)

Further genes annotated to more specific terms (74):
ORC4, MMS22L, NBN, CENPS, DNA2, MCM6, BLM, POLA2, RECQL5, ORC5, MCM4, LIG1, MCM5, MCM3, GEN1, RTEL1, RNASEH1, SAMHD1, PRIM2, TIPIN, MCM2, CDC45, ATRX, GINS3, EXO1,
POLE3, EME2, BOD1L1, CC2D1B, RRM1, ZPR1, NOC3L, MRE11, CDC6, SMARCAL1, CDK9, LIG3, WRN, ORC3, MGME1, BRCA2, ETAA1, UPF1, ATAD5, ZRANB3, PARP1, RAD51, EME1, CDT1, RFWD3,
POLA1, CENPX, RBBP8, POLD3, MCM10, XRCC3, NUCKS1, FBXO18, PRIMPOL, DONSON, PCNA, TK1, RAD50, PRIM1, ORC2, TIMELESS, DDX11, GINS1, MCM9, TOPBP1, TRAIP, EXD2, FANCM, RRM2B
